negative regulation of ubiquinone biosynthetic process
Saccharomyces cerevisiae S288C, Gene Ontology annotations

Any process that stops, prevents or reduces the frequency, rate or extent of ubiquinone biosynthetic process.

Identifier: GO:1904774
Synonyms: down regulation of coenzyme Q biosynthesis; down regulation of coenzyme Q biosynthetic process; down regulation of ubiquinone anabolism; down regulation of ubiquinone biosynthesis; down regulation of ubiquinone biosynthetic process; down regulation of ubiquinone formation
Parent terms: is a negative regulation of biosynthetic process; is a regulation of ubiquinone biosynthetic process; is a negative regulation of small molecule metabolic process
Regulates: negatively regulates ubiquinone biosynthetic process
Aspect: biological process
Evidence codes: IMP mutant phenotype

Genes annotated directly (1):
- FMP30 (N-acetylphosphatidylethanolamine-hydrolyzing phospholipase D): involved in, IMP PMID:42218121
